Phenotype: normal cellular valine level
Species: Schizosaccharomyces pombe
Database: PomBase single-locus phenotype annotations
Description: A cell phenotype observed in the vegetative growth phase of the life cycle in which the amount of L-valine measured in the cell is normal (i.e. indistinguishable from wild type).
Identifier: FYPO:0002746
Synonyms: normal cellular L-valine level; normal cellular valine level during vegetative growth; normal level of valine in cell
Parent terms: is a normal level of substance in cell during vegetative growth
Child terms with annotated genes: normal vacuolar valine level (2)

Genes whose perturbation gives this phenotype (2):
- tsc1 (Rheb GAP, hamartin Tsc1): tsc1delta (deletion, Substance quantification) PMID:14718525
- tsc2 (Rheb GAP, tuberin Tsc2): tsc2delta (deletion, Substance quantification) PMID:14718525

Further genes annotated to more specific terms (2):
atg22, vma1
